Cell type: respiratory tract suprabasal cell, main bronchus
Species: Homo sapiens
Database: Human Reference Atlas ASCT+B tables
Located in: epithelium of main bronchus
Organ: main bronchus

Gene markers (10):
CDH1, ELF3, EPCAM, FXYD3, KRT19, KRT5, NGFR, NOTCH3, TP63, TSPAN1

Protein markers (3):
- CDH1 (cadherin 1)
- KRT4 (keratin 4)
- TP63 (tumor protein p63)
